# GOBP_RESPONSE_TO_FIBROBLAST_GROWTH_FACTOR

Organism: Homo sapiens
Source: MSigDB 2026.2.Hs, GO biological process

response to fibroblast growth factor

Members (105):
- TBX2 (T-box transcription factor 2)
- IER2 (immediate early response 2)
- FGF9 (fibroblast growth factor 9)
- MIR339 (microRNA 339)
- FGF22 (fibroblast growth factor 22)
- SHCBP1 (SHC binding and spindle associated 1)
- LHX1 (LIM homeobox 1)
- FGFR1 (fibroblast growth factor receptor 1)
- KDM5B (lysine demethylase 5B)
- SULF2 (sulfatase 2)
- GCLM (glutamate-cysteine ligase modifier subunit)
- CPS1 (carbamoyl-phosphate synthase 1)
- PTPN11 (protein tyrosine phosphatase non-receptor type 11)
- FGF16 (fibroblast growth factor 16)
- IQGAP1 (IQ motif containing GTPase activating protein 1)
- FGF21 (fibroblast growth factor 21)
- CXCL13 (C-X-C motif chemokine ligand 13)
- CHRD (chordin)
- CD44 (CD44 molecule (IN blood group))
- FLRT3 (fibronectin leucine rich transmembrane protein 3)
- NPTN (neuroplastin)
- HYAL2 (hyaluronidase 2)
- COL1A1 (collagen type I alpha 1 chain)
- CRIPTO (cripto, EGF-CFC family member)
- FGF8 (fibroblast growth factor 8)
- GCLC (glutamate-cysteine ligase catalytic subunit)
- APLN (apelin)
- KL (klotho)
- FRS3 (fibroblast growth factor receptor substrate 3)
- OTX2 (orthodenticle homeobox 2)
- MIR146A (microRNA 146a)
- SPRY3 (sprouty RTK signaling antagonist 3)
- SNCA (synuclein alpha)
- FGF5 (fibroblast growth factor 5)
- FGFR4 (fibroblast growth factor receptor 4)
- MIR1-1 (microRNA 1-1)
- PTH (parathyroid hormone)
- LRIT3 (leucine rich repeat, Ig-like and transmembrane domains 3)
- FGF6 (fibroblast growth factor 6)
- FIBP (FGF1 intracellular binding protein)
- EGR3 (early growth response 3)
- MIR16-1 (microRNA 16-1)
- THBS1 (thrombospondin 1)
- SPRY2 (sprouty RTK signaling antagonist 2)
- MIR149 (microRNA 149)
- SHOC2 (SHOC2 leucine rich repeat scaffold protein)
- KCNC1 (potassium voltage-gated channel subfamily C member 1)
- FGF19 (fibroblast growth factor 19)
- FGF1 (fibroblast growth factor 1)
- FGF20 (fibroblast growth factor 20)
- FRS2 (fibroblast growth factor receptor substrate 2)
- PTPN1 (protein tyrosine phosphatase non-receptor type 1)
- CASR (calcium sensing receptor)
- NOG (noggin)
- FGFRL1 (fibroblast growth factor receptor like 1)
- ZFP36 (ZFP36 zinc finger CCCH-type)
- FGF2 (fibroblast growth factor 2)
- SCGB1A1 (secretoglobin family 1A member 1)
- NPR2 (natriuretic peptide receptor 2)
- SMOC2 (SPARC related modular calcium binding 2)
- RAB14 (RAB14, member RAS oncogene family)
- ITGB1BP1 (integrin subunit beta 1 binding protein 1)
- DLL4 (delta like canonical Notch ligand 4)
- MIR424 (microRNA 424)
- CREB3L1 (cAMP responsive element binding protein 3 like 1)
- FGFBP3 (fibroblast growth factor binding protein 3)
- HYAL1 (hyaluronidase 1)
- NR4A1 (nuclear receptor subfamily 4 group A member 1)
- FGF7 (fibroblast growth factor 7)
- FGF23 (fibroblast growth factor 23)
- ZFP36L2 (ZFP36 like 2 zinc finger CCCH-type)
- CXCL8 (C-X-C motif chemokine ligand 8)
- TRIM71 (tripartite motif containing 71)
- FGFR3 (fibroblast growth factor receptor 3)
- CCL5 (C-C motif chemokine ligand 5)
- SPRY1 (sprouty RTK signaling antagonist 1)
- TBX1 (T-box transcription factor 1)
- FGFR2 (fibroblast growth factor receptor 2)
- ITGB1 (integrin subunit beta 1)
- CHURC1 (churchill domain containing 1)
- FGF18 (fibroblast growth factor 18)
- FGF17 (fibroblast growth factor 17)
- GPC1 (glypican 1)
- ZFP36L1 (ZFP36 like 1 zinc finger CCCH-type)
- FLRT2 (fibronectin leucine rich transmembrane protein 2)
- SHISA2 (shisa family member 2)
- DSTYK (dual serine/threonine and tyrosine protein kinase)
- MIR573 (microRNA 573)
- MIR503 (microRNA 503)
- KIF16B (kinesin family member 16B)
- PRKD2 (protein kinase D2)
- CCL2 (C-C motif chemokine ligand 2)
- FGF3 (fibroblast growth factor 3)
- FGF4 (fibroblast growth factor 4)
- FLRT1 (fibronectin leucine rich transmembrane protein 1)
- CEP57 (centrosomal protein 57)
- MIR15A (microRNA 15a)
- NRXN1 (neurexin 1)
- POSTN (periostin)
- SULF1 (sulfatase 1)
- NDNF (neuron derived neurotrophic factor)
- SPRY4 (sprouty RTK signaling antagonist 4)
- FGF10 (fibroblast growth factor 10)
- ELK1 (ETS transcription factor ELK1)
- GALNT3 (polypeptide N-acetylgalactosaminyltransferase 3)

Exact source: GO:0071774
